GO term: purine ribonucleotide binding
Species: Mus musculus
Database: Gene Ontology annotations
Description: Binding to a purine ribonucleotide, any compound consisting of a purine ribonucleoside that is esterified with (ortho)phosphate or an oligophosphate at any hydroxyl group on the ribose moiety.
Identifier: GO:0032555
Parent terms: is a purine nucleotide binding; is a ribonucleotide binding
Child terms with annotated genes: adenyl ribonucleotide binding (1225); guanyl ribonucleotide binding (352)
Aspect: molecular function
Further genes annotated only to more specific terms: 1549
Evidence codes: IDA direct assay; IEA electronic annotation

Genes annotated directly (1):
- Ucp1 (uncoupling protein 1 (mitochondrial, proton carrier)): enables, IDA PMID:23063128; IEA
